SNAI2 (snail family transcriptional repressor 2)
Homo sapiens, ChEA3 tissue library, all tissues

Content: genes co-expressed with the factor in samples of this tissue

Co-expressed genes (300):
MTHFD1L, ABHD17AP1, ERO1A, BOP1, PLGRKT, ACY3, ATP6V1E2, ASIC4, BCL7B, SMIM2, RTCB, MTO1, SPATA7, TUBGCP3, MAGEA12, AC090505.5, ZNF707, KRT18P26, PREB, SLC41A3, NCAPH2, SLU7, GABRA5, GNGT2, SYTL4,
UCN2, GPN2, FRMD6, RETSAT, FICD, AZIN2, KRT18P68, KRT18P3, PARVA, GDF2, P4HB, FOXA3, DDR2, RP11-109P14.8, RGR, CXADRP1, RP11-39E3.4, FSTL1, PDGFRB, EHD2, RP11-379K17.5, KIRREL1, LAMC1, EFEMP2, EXT1,
GPT, FN1, CDH11, CAV1, ADAMTS2, SCARB2, OIP5, FNDC11, LIMA1, OTULINL, TMED3, GALNT14, WNT5A, KRT8P45, HMGN2P6, FEN1P1, KRT18P14, FBN1, TIMP2, RCN3, KRT17P1, KRT18P23, CLMP, FKBP9, CCDC80,
CALD1, TPM4, MYOF, ANXA5, PKMP2, KRT18P38, VEGFC, MYO1B, FAM184A, KDELR3, KCNIP3, COL6A1, COL6A3, GNG12, TOMM34, RP11-927P21.9, CD248, RRAS, LOX, CALU, PLD2, ZNF35, SERPINH1, KRT18P35, MAGEA1,
COL5A1, JADE2, RP11-195F19.29, ZNF768, PRRX1, HAUS6, ITGB1, GREM1, CBS, CKAP4, TRAM2, ADAMTS1, ZSCAN20, LY6K, MMP2, GPX8, LAMB1, ATG13, KRT18P10, KCNS3, TWIST2, EVC, NT5E, LOXL2, PRR35,
COL12A1, LGALS1, SRPX, HNRNPA1P19, PPARG, MXRA8, SPARC, NIBAN2, SPSB1, COL6A2, COL16A1, TEAD1, CCT5P1, CCN1, VASN, RP1-179P9.3, CORO1C, FAM181A, SH3PXD2A, SYDE1, POGLUT2, FKBP10, CMAHP, SHC1, PSMD8P1,
KRT18P1, BMP1, MARVELD1, ARSJ, LTBP2, NRBF2P4, PCOLCE, DAB2, ADGRA2, NID1, TMEM248, RP11-927P21.8, RP11-963H1.1, FBLN5, HEG1, ACTN1, KRT18P11, MRC2, CAVIN1, MMP14, RECK, LOXL1, PXDN, GALNT5, RP11-761B3.1,
COL1A1, PABPC1L2A, OSMR, CCDC22, TUBB6, AHCYP2, COL5A2, CLIC4, SLC29A2, EPS8, ALDH1L2, RP11-567G24.1, CTHRC1, NRBF2P3, PTPN14, FAM114A1, CREB3L1, NDST1, GAS6, TWSG1, ATP2B4, ANXA2, SRPX2, LPAR1, TGFBI,
TRAK2, CAPN2, TBX3, DLX4, TGFB1I1, RAB11FIP5, MLANA, CYTH3, CD109, ITGBL1, SEPTIN11, TFAP2A, AMOTL2, CRIM1, MRGPRF, AVPI1, IPO7P2, CTAGE14P, PPP1R26P4, RP11-114H24.4, NID2, LAMB2, COPZ2, BDNF, THBS1,
RP4-764D2.1, KANK2, SCARF2, HNRNPA1P18, HTRA1, GPC1, LLNLR-285B5.1, COL3A1, HSPD1P8, COL1A2, F3, OR51Q1, CTD-2290P7.1, IGFBP6, ABHD17AP3, AMOTL1, TWIST1, TINAGL1, SEC24D, RP11-142L4.3, NRBF2P5, IGFBP4, LMO7, HDLBP, PALM2AKAP2,
SNX33, EMILIN1, LAYN, LAMA2, LMNA, SASH1, LAMA4, AFAP1, FBLN2, ADAMTSL1, C11orf71, SERPINB5, PTGFR, NTN4, RP11-9L18.2, EIF5P1, BCAR3, PRRG1, PSMD3, RP11-92C4.4, SLC7A1, ASB9, NBL1, ADAM9, CHSY3,
SYNPO2, CRTAP, WNT5B, SH3BP4, PMEL, CCBE1, EMP1, MYLK, RAI14, NNMT, TYR, VANGL1, FOXC2, FOXD1, RPS6KA2, PLOD1, TIMP1, TAGLN, PCDHGA12, MYO1C, DEPTOR, ZNF469, C1R, CD59, FERMT2
